Set: NR1H2 And NR1H3-mediated Signaling
Species: Homo sapiens
Database: Enrichr library Reactome Pathways 2024
Set type: genes taking part in a curated pathway
Resource: https://reactome.org/download-data

Genes (54):
ABCA1, ABCG1, ABCG5, ABCG8, AGO1, AGO2, AGO3, AGO4, ANGPTL3, APOC1, APOC2, APOC4, APOD, APOE, ARL4C, CETP, EEPD1, EP300, FABP6, FASN, GPS2, HDAC3, KDM1A, KDM1B, KDM3A,
KDM4A, MIR144, MIR26A1, MIR26A2, MIR26B, MIR33A, MIR33B, MIR613, MOV10, MYLIP, NCOA1, NCOR1, NCOR2, NR1H2, NR1H3, NRIP1, PCK1, PLIN1, PLTP, RXRA, RXRB, SCD, SREBF1, TBL1X, TBL1XR1,
TNRC6A, TNRC6B, TNRC6C, UGT1A3
